GO Biological Process Annotations
Organism: Homo sapiens
Source: Harmonizome
curated annotations of genes with biological processes

## regulation of histone h3-k9 trimethylation
Any process that modulates the frequency, rate or extent of histone H3-K9 trimethylation. (Gene Ontology, GO_1900112)
Genes: DMRTC2

## negative regulation of growth of symbiont on or near host surface
Any process that stops, prevents, or reduces the frequency, rate or extent of the increase in the symbiont's size or mass on or near the cells or tissues of the host organism. (Gene Ontology, GO_0044140)
Genes: CAMP

## regulation of determination of dorsal identity
Any process that modulates the frequency, rate or extent of determination of dorsal identity. (Gene Ontology, GO_2000015)
Genes: ACVR1, CTNNB1, DDIT3, MAPK8

## endonucleolytic cleavage to generate mature 5'-end of ssu-rrna from (ssu-rrna, 5.8s rrna, lsu-rrna)
Endonucleolytic cleavage between the 5'-External Transcribed Spacer (5'-ETS) and the 5' end of the SSU-rRNA of a tricistronic rRNA transcript that contains the Small Subunit (SSU) rRNA, the 5.8S rRNA, and the Large Subunit (LSU) rRNA in that order from 5' to 3' along the primary transcript, to produce the mature end of the SSU-rRNA. (Gene Ontology, GO_0000472)
Genes: NOP14, UTP20

## regulation of monocyte chemotactic protein-1 production
Any process that modulates the frequency, rate, or extent of production of monocyte chemotactic protein-1. (Gene Ontology, GO_0071637)
Genes: ADIPOQ, APOD, C1QTNF3, GSTP1, IL1B, TWIST1

## type ii pneumocyte differentiation
The process in which a relatively unspecialized cell acquires specialized features of a Type II pneumocyte. A Type II pneumocyte is a surfactant secreting cell that contains abundant cytoplasm containing numerous lipid-rich multilamellar bodies. (Gene Ontology, GO_0060510)
Genes: AIMP2, FGF10, GATA6, IGF1, NFIB, NKX2-1

## negative regulation of rac protein signal transduction
Any process that stops, prevents, or reduces the frequency, rate or extent of Rac protein signal transduction. (Gene Ontology, GO_0035021)
Genes: ARAP3, ARHGAP24, NF1, STMN3

## positive regulation of histone h4-k20 methylation
Any process that activates or increases the frequency, rate or extent of the covalent addition of a methyl group to the lysine at position 20 of histone H4. (Gene Ontology, GO_0070512)
Genes: BRCA1

## negative regulation of transmission of nerve impulse
Any process that stops, prevents, or reduces the frequency, rate or extent of transmission of a nerve impulse, the sequential electrochemical polarization and depolarization that travels across the membrane of a neuron in response to stimulation. (Gene Ontology, GO_0051970)
Genes: AVP, AVPR1A, GLRA1, HCRT

## mapk phosphatase export from nucleus, leptomycin b sensitive
Leptomycin B-sensitive movement of a MAPK phosphatase from the nucleus to the cytoplasm. (Gene Ontology, GO_0045209)
Genes: DUSP16

## exonucleolytic trimming to generate mature 3'-end of 5.8s rrna from tricistronic rrna transcript (ssu-rrna, 5.8s rrna, lsu-rrna)
Exonucleolytic digestion of a pre-rRNA molecule to generate the mature 3'-end of a 5.8S rRNA molecule derived from an originally tricistronic pre-rRNA transcript that contained the Small Subunit (SSU) rRNA, the 5.8S rRNA, and the Large Subunit (LSU) rRNA in that order from 5' to 3' along the primary transcript. (Gene Ontology, GO_0000467)
Genes: ERI1, ERI3, EXOSC2, EXOSC3

## negative regulation of neutrophil chemotaxis
Any process that decreases the frequency, rate, or extent of neutrophil chemotaxis. Neutrophil chemotaxis is the directed movement of a neutrophil cell, the most numerous polymorphonuclear leukocyte found in the blood, in response to an external stimulus, usually an infection or wounding. (Gene Ontology, GO_0090024)
Genes: C5AR2, SLIT2

## positive regulation of isotype switching to igg isotypes
Any process that activates or increases the frequency, rate or extent of isotype switching to IgG isotypes. (Gene Ontology, GO_0048304)
Genes: CD28, CD40, IFNG, IL2, IL4, TBX21

## dissemination or transmission of symbiont from host
The movement of an organism from a host to another host or from a host to another place in the environment. The host is defined as the larger of the organisms involved in a symbiotic interaction. (Gene Ontology, GO_0044007)
Genes: NEDD4

## maturation of lsu-rrna from tricistronic rrna transcript (ssu-rrna, 5.8s rrna, lsu-rrna)
Any process involved in the maturation of a precursor Large SubUnit (LSU) ribosomal RNA (rRNA) molecule into a mature LSU-rRNA molecule from the pre-rRNA molecule originally produced as a tricistronic rRNA transcript that contains the Small Subunit (SSU) rRNA, 5.8S rRNA, and Large Subunit (LSU) in that order from 5' to 3' along the primary transcript. (Gene Ontology, GO_0000463)
Genes: BOP1, PES1, RPF2, WDR12

## regulation of cell communication by chemical coupling
Any process that modulates the frequency, rate or extent of cell communication via chemical coupling. Cell communication by chemical coupling is the process that mediates signaling interactions between one cell and another cell by the transfer of small, water-soluble molecules or metabolites between their adjacent cytoplasms via intercellular protein channels. (Gene Ontology, GO_0010645)
Genes: GJA1, GJA5

## establishment or maintenance of transmembrane electrochemical gradient
The directed movement of ions to establish or maintain an electrochemical gradient across a membrane by means of some agent such as a transporter or pore. (Gene Ontology, GO_0010248)
Genes: BAK1, BAX, SLC22A1

## modulation by host of viral genome replication
A process in which a host organism modulates the frequency, rate or extent of viral genome replication. (Gene Ontology, GO_0044827)
Genes: CCNK, PRKN, PPIB, TBC1D20, VAPA, YTHDC2

## regulation of tolerance induction to self antigen
Any process that modulates the frequency, rate, or extent of tolerance induction to self antigen. (Gene Ontology, GO_0002649)
Genes: TGFBR2

## negative regulation of constitutive secretory pathway
Any process that stops, prevents or reduces the frequency, rate or extent of constitutive secretory pathway. (Gene Ontology, GO_1903434)
Genes: RAB33B

## positive regulation of maintenance of mitotic sister chromatid cohesion
Any process that increases the extent to which the association between sister chromatids of a replicated chromosome is maintained during a mitotic cell cycle. (Gene Ontology, GO_0034184)
Genes: NSMCE2, SMC5

## regulation of locomotion involved in locomotory behavior
Any process that modulates the frequency, rate, or extent of the self-propelled movement of a cell or organism from one location to another in a behavioral context; the aspect of locomotory behavior having to do with movement. (Gene Ontology, GO_0090325)
Genes: ARRDC3, DRD2, DRD3

## regulation of organelle transport along microtubule
Any process that modulates the frequency, rate or extent of organelle transport along microtubule. (Gene Ontology, GO_1902513)
Genes: HAP1, LAMP1, NEFH

## plus-end-directed organelle transport along microtubule
The directed movement of an organelle towards the plus end of a microtubule, mediated by motor proteins. This process begins with the attachment of an organelle to a microtubule, and ends when the organelle reaches its final destination. (Gene Ontology, GO_0072386)
Genes: FYCO1, KIF13A, KIF3A, KIF3B, KIF5B, KIFAP3

## regulation of acetylcholine secretion, neurotransmission
Any process that modulates the frequency, rate or extent of the regulated release of acetylcholine. (Gene Ontology, GO_0014056)
Genes: CACNA1A, CHRNA3, HTR6, TACR2

## helper t cell enhancement of adaptive immune response
Positive regulation of an adaptive immune response mediated via cytokine production by helper T cell. (Gene Ontology, GO_0035397)
Genes: NLRP10

## evasion or tolerance of host defenses by virus
Any process, either active or passive, by which a virus avoids or tolerates the effects of its host organism's defense(s). Host defenses may be induced by the presence of the virus or may be preformed (e.g. physical barriers). The host is defined as the larger of the organisms involved in a symbiotic interaction. (Gene Ontology, GO_0019049)
Genes: EIF2AK2, SMAD3, TGFB1

## positive regulation of establishment of endothelial barrier
Any process that activates or increases the frequency, rate or extent of establishment of endothelial barrier. (Gene Ontology, GO_1903142)
Genes: S1PR2

## positive regulation of histone h3-k79 methylation
Any process that activates or increases the frequency, rate or extent of histone H3-K79 methylation. (Gene Ontology, GO_2001162)
Genes: CTR9, SKIC8

## negative regulation of establishment of endothelial barrier
Any process that stops, prevents or reduces the frequency, rate or extent of establishment of endothelial barrier. (Gene Ontology, GO_1903141)
Genes: S1PR3

